# Ezetimibe

Organism: Homo sapiens
Source: DSigDB
Evidence: approved drug, ChEMBL activity

Targets (1):
- NPSR1 (neuropeptide S receptor 1): Potency 5011.9 nM
